# Stormorken syndrome

Organism: Rattus norvegicus
Source: Alliance of Genome Resources disease annotations
Evidence codes: IEA electronic annotation

A blood platelet disease characterized by thrombocytopathy, thrombocytopenia, mild anemia, asplenia, tubular aggregate myopathy, miosis, headache, and ichthyosis. It has material basis in heterozygous mutation in the STM1 gene on chromosome 11p15. It has an autosomal dominant inheritance pattern.

Associated genes (2):
- Orai1 (ORAI calcium release-activated calcium modulator 1): implicated via orthology, IEA based on Orai1 (Mmu)
- Stim1 (stromal interaction molecule 1): implicated via orthology, IEA based on STIM1 (Hsa), Stim1 (Mmu)

Identifier: DOID:0060354
Synonyms: thrombocytopathy, asplenia, and miosis
Parent terms: is a autosomal dominant disease; is a ichthyosis; is a blood platelet disease; is a syndrome; is a dyslexia; is a migraine; is a Miosis
